Organism: Homo sapiens
Source: Enrichr library CCLE Proteomics 2020
Set type: proteins with high abundance in a cell line or tissue by mass spectrometry
Resource: https://portals.broadinstitute.org/ccle

Genes (532):
ABCA3, ABCD4, ABCF2, ABHD15, ABHD2, ABHD5, ACBD6, ACLY, ACTR10, ACTR1A, ADAMTSL1, ADCK1, ADCY10, ADCY5, ADGRG2, ADH7, ADSL, AGL, AGO3, AGTPBP1, AHR, AIMP2, AIRIM, ALDH16A1, ALKBH2,
ANGPTL2, ANGPTL3, ANKRD16, ANKRD31, ANO2, ANP32B, ANTXR1, AOAH, AP3S2, AP4M1, AP5B1, APEX1, APOM, APTX, ARHGAP24, ARHGEF2, ARID5B, ARL2, ARMC5, ARMH3, ARX, ASB6, ASNS, ASS1, ATAD2,
ATAD2B, ATG4A, ATIC, ATP11C, ATXN3, BABAM2, BAG5, BBS9, BGN, BIRC7, BLMH, BLVRA, BMP1, BRAT1, BRF1, BRF2, BTBD2, BUD23, C10orf71, C17orf75, C19orf53, C1orf50, C2orf76, C4A, C6orf89,
C7orf25, CAD, CAMK1D, CARM1, CARS1, CCZ1, CD7, CDC123, CDC37, CDCA7, CDH7, CDON, CELF3, CEP95, CES3, CFAP418, CHD3, CHMP7, CHN1, CHUK, CHURC1, CIAO2B, CILP2, CLDN18, CLEC11A,
CLK4, CNEP1R1, CNTNAP1, CNTRL, COASY, COL14A1, COL15A1, COL16A1, COL3A1, COPG2, COPS2, COPS3, COPS4, COPS5, COPS6, COPS7B, COX15, CPNE6, CRBN, CRISP3, CTAG1A, CTAG2, CTDNEP1, CUL2, CUL9,
CWF19L1, CXorf49, DCAF8, DCN, DCTN1, DCTN4, DCTN5, DDX39A, DDX49, DDX59, DERL1, DESI1, DGKK, DIP2A, DIS3L2, DIXDC1, DLC1, DLX2, DLX3, DMGDH, DNAJC17, DNM1, DOCK11, DPCD, DSCC1,
DUSP9, DYNC2H1, EBF1, ECPAS, EEF1E1, EFL1, ELP1, ELP3, ELP4, ELP6, EMILIN1, ENDOV, EPRS1, ERCC1, ERCC4, EVI5L, FAM114A2, FAM186A, FAM91A1, FARSA, FARSB, FBH1, FBN3, FBXL12, FBXL18,
FGFR3, FHL3, FIBP, FKBPL, FKTN, FLAD1, FNTA, FNTB, FOXRED2, FRA10AC1, FRG1, FTH1, FTO, GARS1, GBF1, GCFC2, GDI2, GEMIN4, GET3, GGPS1, GOLPH3L, GORAB, GOT1, GPX4, GSTA4,
GUCY1A1, GUCY1B1, H1-0, HACL2, HAPLN1, HAUS4, HDAC8, HEATR3, HEPHL1, HEXD, HIF1AN, HLCS, HMBS, HMG20B, HOXA13, HPF1, HPS6, HS6ST2, IARS1, IFITM3, IFT57, IL17RA, IMPACT, INHBE, INPP5B,
INPPL1, INTS15, INTS3, INTS7, INTS8, INTS9, ITIH3, ITIH4, KAT8, KBTBD7, KDM4A, KEAP1, KHDRBS2, KIAA0586, KIDINS220, KIF5A, KLB, KLF12, KLHL13, KLHL20, LANCL1, LARS1, LDHB, LDOC1, LIX1L,
LNP, LONP1, LRCH2, LRR1, LRRC17, LRRC42, LRRIQ1, LSS, LUM, MAB21L1, MAGEB4, MAGEC2, MAP1S, MAP2K6, MAPK7, MARVELD1, MAST3, MAT2A, MBLAC2, MEIS1, METTL13, METTL4, METTL6, MEX3A, MFAP3L,
MIOS, MKS1, MMACHC, MMP14, MMS19, MPV17L2, MRI1, MSTN, MTBP, MTHFD1, MTHFD2L, MTSS1, MYG1, N4BP1, NAA35, NABP2, NBR1, NCOA2, NCOA4, NEK9, NEMF, NEUROD1, NFIA, NFIC, NFIX,
NGLY1, NIPA2, NKD2, NME7, NOTCH3, NOTUM, NPRL3, NRDC, NRDE2, NRSN2, NSUN6, NTHL1, NUDCD3, NUDT14, NUDT2, NUDT5, NYNRIN, OGA, OGG1, OSBPL1A, OSBPL6, OSGEP, PANK2, PANX2, PARP16,
PCBP2, PCDH12, PCDH18, PCDHB2, PCGF1, PCOLCE, PDE5A, PDPK1, PDSS1, PFKM, PGAM1, PGAM2, PGAP4, PHAF1, PHGDH, PHKB, PIAS4, PIK3C3, PIKFYVE, PLA2G6, PLEKHH3, PLEKHJ1, POC5, POLL, POLR1A,
POLR1F, POSTN, PPIP5K1, PPIP5K2, PPM1E, PPP2R5D, PPP3CC, PRDM8, PREPL, PRIMPOL, PRMT3, PRMT5, PRPF18, PRPF39, PRR3, PRRX1, PRTFDC1, PRUNE2, PSAT1, PSMA8, PSMB2, PSMG3, PSMG4, PTPN13, PUS3,
PZP, RAB3GAP1, RAB3GAP2, RAB3IL1, RAB3IP, RABGAP1L, RABGGTB, RAD51C, RANBP6, RARG, RARS1, RAVER1, RELCH, RFLNB, RIMS3, RIOK1, RMC1, RNASEH2B, RNF139, RNF20, RNF31, RPAP3, RPTOR, RRAGB, RRAGD,
RUSF1, SAR1A, SAR1B, SARS1, SAT2, SAV1, SCAND1, SCARF2, SEMA6A, SERPINH1, SESN3, SETMAR, SFXN2, SGCB, SHOC2, SIK3, SKIC3, SLC12A5, SLC24A5, SLC25A21, SLC27A6, SLC44A1, SLC6A15, SLC6A9, SLC7A1,
SMAD1, SMAD2, SMAD5, SNX11, SOS1, SOSTDC1, SOX12, SPAST, SQLE, SRP68, SRP72, SSBP4, ST18, STAT3, STK16, SUFU, SULF1, TAF2, TAF6L, TATDN1, TBC1D24, TBC1D2B, TBC1D31, TBC1D7, TBCD,
TBCK, TCEAL4, TCF4, TEDC1, THADA, THBS3, THG1L, THUMPD3, TIPRL, TLE5, TLL2, TMCC1, TMED1, TMEM119, TMEM184C, TMEM65, TNPO2, TOP3B, TRAF6, TRAPPC3, TRAPPC5, TRIM68, TRMT1, TRMT13, TRPS1,
TSC2, TSPYL2, TTC27, TTC3, TTC8, TTLL12, TUBGCP3, TUT7, TXNDC16, TYW1, TYW3, UAP1L1, UBE2Q1, UBE2W, UBE3D, UBL5, UBTF, UCK2, ULK3, UNC5B, UPF1, UPF2, USP14, USP51, UTP23,
UVRAG, UXT, VIPAS39, VPS18, VPS25, VPS33B, VPS39, VPS8, WASHC5, WDR25, WDR7, WHRN, WNT11, XAGE1A, XPA, XPR1, YKT6, ZBED5, ZC3HAV1, ZCCHC3, ZDHHC4, ZFHX4, ZFP62, ZFYVE1, ZFYVE21,
ZHX1, ZNF521, ZNF557, ZNF568, ZNF594, ZNF658, ZNHIT2

Gene list: HGC27 STOMACH TenPx06
